GO term: establishment of cell polarity
Species: Candida dubliniensis CD36
Database: Gene Ontology annotations
Description: The specification and formation of anisotropic intracellular organization or cell growth patterns.
Identifier: GO:0030010
Synonyms: cell polarization
Parent terms: is a establishment or maintenance of cell polarity
Child terms with annotated genes: establishment of bipolar cell polarity (3)
Aspect: biological process
Evidence codes: IEA electronic annotation

Genes annotated directly (1):
- CD36_87640 (uncharacterized protein): acts upstream of or within, IEA

Further genes annotated to more specific terms (3):
- HOF1 (formin-binding protein)
- KIN2 (serine/threonine protein kinase)
- CD36_73140 (Arf family guanine nucleotide exchange factor)
